Organism: Homo sapiens
Source: Harmonizome dataset HMDB Metabolites of Enzymes
Set type: metabolite
Association: protein-metabolite associations by manual literature curation
Measurement: association by literature curation

Genes (42):
- ABHD4 (abhydrolase domain containing 4, N-acyl phospholipase B)
- ATP10A (ATPase phospholipid transporting 10A (putative))
- ATP10B (ATPase phospholipid transporting 10B (putative))
- ATP10D (ATPase phospholipid transporting 10D (putative))
- ATP11A (ATPase phospholipid transporting 11A)
- ATP11B (ATPase phospholipid transporting 11B (putative))
- ATP11C (ATPase phospholipid transporting 11C (ATP11C blood group))
- ATP8A1 (ATPase phospholipid transporting 8A1)
- ATP8A2 (ATPase phospholipid transporting 8A2)
- ATP8B1 (ATPase phospholipid transporting 8B1)
- ATP8B2 (ATPase phospholipid transporting 8B2)
- ATP8B3 (ATPase phospholipid transporting 8B3)
- ATP8B4 (ATPase phospholipid transporting 8B4 (putative))
- ATP9A (ATPase phospholipid transporting 9A)
- CEPT1 (choline/ethanolamine phosphotransferase 1)
- NAPEPLD (N-acyl phosphatidylethanolamine phospholipase D)
- PEBP1 (phosphatidylethanolamine binding protein 1)
- PEBP4 (phosphatidylethanolamine binding protein 4)
- PEMT (phosphatidylethanolamine N-methyltransferase)
- PISD (phosphatidylserine decarboxylase)
- PLA2G10 (phospholipase A2 group X)
- PLA2G12B (phospholipase A2 group XIIB)
- PLA2G1B (phospholipase A2 group IB)
- PLA2G2D (phospholipase A2 group IID)
- PLA2G2E (phospholipase A2 group IIE)
- PLA2G2F (phospholipase A2 group IIF)
- PLA2G3 (phospholipase A2 group III)
- PLA2G4A (phospholipase A2 group IVA)
- PLA2G4B (phospholipase A2 group IVB)
- PLA2G5 (phospholipase A2 group V)
- PLA2G6 (phospholipase A2 group VI)
- PLD1 (phospholipase D1)
- PLD2 (phospholipase D2)
- PLD3 (phospholipase D family member 3)
- PLD4 (phospholipase D family member 4)
- PLSCR1 (phospholipid scramblase 1)
- PLSCR2 (phospholipid scramblase 2)
- PLSCR3 (phospholipid scramblase 3)
- PLSCR4 (phospholipid scramblase 4)
- PLSCR5 (phospholipid scramblase family member 5)
- PLTP (phospholipid transfer protein)
- SELENOI (selenoprotein I)

Gene list: PE(22:4(7Z,10Z,13Z,16Z)/24:1(15Z))
Link: http://www.hmdb.ca/metabolites/HMDB09607
